Organism: Homo sapiens
Source: Enrichr library Transcription Factor PPIs
Set type: proteins that physically interact with the named protein or belong to its complex

Genes (19):
- AGTRAP (angiotensin II receptor associated protein)
- HOXA6 (homeobox A6)
- HOXA9 (homeobox A9)
- HOXB8 (homeobox B8)
- HOXC12 (homeobox C12)
- HOXC4 (homeobox C4)
- HOXC5 (homeobox C5)
- HOXC6 (homeobox C6)
- HOXD10 (homeobox D10)
- HOXD4 (homeobox D4)
- HOXD9 (homeobox D9)
- MEIS1 (Meis homeobox 1)
- MEIS2 (Meis homeobox 2)
- PKNOX1 (PBX/knotted 1 homeobox 1)
- PKNOX2 (PBX/knotted 1 homeobox 2)
- RABAC1 (Rab acceptor 1)
- TCF21 (transcription factor 21)
- TLX1 (T cell leukemia homeobox 1)
- ZNHIT3 (zinc finger HIT-type containing 3)

Set: PBX3
